Organism: Schizosaccharomyces pombe
Source: PomBase single-locus phenotype annotations

Genes whose perturbation gives this phenotype (43):
- csi1 (protein Csi1): csi1delta (deletion, quantitative PCR) PMID:39833200
- swd3 (Set1C complex WD repeat protein Swd3): swd3delta (deletion, quantitative PCR) PMID:25356590
- tfx1 (translin family protein): tfx1delta (deletion, transcript expression level) PMID:27183912
- taz1 (telomere length regulator): taz1delta (deletion, transcript expression level) PMID:26744419; taz1delta (deletion, transcript expression level) PMID:27183912
- rap1 (telomere-binding protein Rap1): rap1-L478A (amino_acid_mutation, Not assayed or wild type, quantitative PCR) PMID:29160296; rap1delta (deletion, quantitative PCR) PMID:29160296; rap1-F471R (amino_acid_mutation, Not assayed or wild type, quantitative PCR) PMID:29160296; 2 more
- lem2 (LEM domain nuclear inner membrane protein Heh1/Lem2): lem2delta (deletion, transcript expression level) PMID:26744419
- tsn1 (translin): tsn1delta (deletion, transcript expression level) PMID:27183912
- clr1 (SHREC complex intermodule linker subunit Clr1): clr1delta (deletion, transcript expression level) PMID:26744419
- pob3 (histone H2A-H2B chaperone, FACT complex subunit Pob3): pob3delta (deletion, transcript expression level) PMID:31837996
- clr3 (class 2 histone deacetylase Clr3): clr3delta (deletion, transcript expression level) PMID:26744419
- spt16 (histone H2A-H2B chaperone, FACT complex subunit Spt16): spt16-1 (unknown, Knockdown, quantitative PCR) PMID:34731638
- swd1 (Set1C complex subunit Swd1): swd1delta (deletion, quantitative PCR) PMID:25356590
- lsd1 (histone demethylase SWIRM1): lsd1-deltaHMG (partial_amino_acid_deletion, Knockdown, quantitative PCR) PMID:32295063
- fft3 (protein Fft3): fft3-K418R (amino_acid_mutation, Not assayed or wild type, quantitative PCR) PMID:25798942; fft3delta (deletion, quantitative PCR) PMID:25798942; fft3delta (deletion, transcript expression level) PMID:21437270
- dbl2 (DNA recombination protein Dbl2): dbl2delta (deletion, transcript expression level) PMID:33511417
- spf1 (Set1C PHD finger subunit Spf1): spf1delta (deletion, quantitative PCR) PMID:25356590
- nur1 (protein nur1): nur1delta (deletion, transcript expression level) PMID:26744419
- ccr4 (CCR4-Not complex subunit Ccr4): ccr4delta (deletion, transcript expression level) PMID:26942678
- bub1 (protein kinase Bub1): bub1delta (deletion, quantitative PCR) PMID:26804021
- clr4 (histone lysine H3-K9 methyltransferase (Suv39) Clr4): clr4delta (deletion, transcript expression level) PMID:24662054; clr4delta (deletion, quantitative PCR) PMID:39833200; clr4delta (deletion, quantitative PCR) PMID:29632066; 1 more
- mit1 (SHREC complex ATP-dependent chromatin remodeller Mit1): mit1delta (deletion, transcript expression level) PMID:24662054
- asf1 (histone H3-H4 chaperone Asf1): asf1-1 (amino_acid_mutation, Not assayed or wild type, Chromatin immunoprecipitation experiment) PMID:21211723
- gad8 (serine/threonine protein kinase (AGC family) Gad8): gad8delta (deletion, quantitative PCR) PMID:29632066
- dsh1 (protein dsh1): dsh1delta (deletion, transcript expression level) PMID:26744419
- poz1 (protein Poz1): poz1-Y40R (amino_acid_mutation, Not assayed or wild type, quantitative PCR) PMID:29160296; poz1-R218E (amino_acid_mutation, Not assayed or wild type, quantitative PCR) PMID:29160296; poz1delta (deletion, quantitative PCR) PMID:29160296; 1 more
- hip1 (histone chaperone Hip1): hip1delta (deletion, Chromatin immunoprecipitation experiment) PMID:21211723; hip1delta (deletion, transcript expression level) PMID:19620282
- clr6 (class 1 histone deacetylase Clr6): clr6-1 (amino_acid_mutation, Not assayed or wild type, transcript expression level) PMID:21253571; clr6-1 (amino_acid_mutation, Not assayed or wild type, transcript expression level) PMID:19546237
- cay1 (cactin): cay1delta (deletion, transcript expression level) PMID:25398909
- ash2 (Set1C complex and Lid2 complex subunit Ash2-trithorax family): ash2delta (deletion, quantitative PCR) PMID:25356590
- set2 (histone lysine H3-K36 methyltransferase Set2): set2delta (deletion, quantitative PCR) PMID:39833200; set2delta (deletion, transcript expression level) PMID:26205977; set2delta (deletion, transcript expression level) PMID:26804021
- swd2 (Set1C complex subunit Swd2.1): swd2delta (deletion, quantitative PCR) PMID:25356590
- ste20 (target of rapamycin complex 2 subunit ste20): ste20delta (deletion, quantitative PCR) PMID:29632066
- abo1 (ATPase histone chaperone Abo1): abo1delta (deletion, transcript expression level) PMID:26582768
- sir2 (histone deacetylase, Sirtuin family, NAD-dependent Sir2): sir2-N247A (amino_acid_mutation, Not assayed or wild type, transcript expression level) PMID:23771057; sir2delta (deletion, transcript expression level) PMID:26744419; sir2delta (deletion, microscopy) PMID:34464389; 1 more
- set1 (histone H3-K4 methyltransferase Set1): set1delta (deletion, quantitative PCR) PMID:29632066; set1delta (deletion, quantitative PCR) PMID:25356590; set1-RRM1delta (fusion_or_chimera, Knockdown, quantitative PCR) PMID:25356590; 4 more
- sad1 (protein Sad1): sad1.2 (amino_acid_mutation, Not assayed or wild type, quantitative PCR) PMID:39833200
- tor1 (TORC2 serine/threonine protein kinase Tor1): tor1delta (deletion, quantitative PCR) PMID:29632066; tor1delta (deletion, transcript expression level) PMID:19546237; tor1delta (deletion, quantitative PCR) PMID:35157728
- clr5 (silencing factor Clr5): clr5delta (deletion, transcript expression level) PMID:21253571
- ryh1 (Rab family GTPase Ryh1): ryh1delta (deletion, quantitative PCR) PMID:29632066
- rrp6 (exosome 3'-5' exoribonuclease subunit Rrp6): rrp6delta (deletion, quantitative PCR) PMID:29632066
- slm9 (histone H3.3-H4 chaperone, HIR complex WD repeat subunit Hip2): slm9delta (deletion, transcript expression level) PMID:19620282
- sdc1 (Set1C complex and Lid2 complex subunit, Dpy-30 domain Sdc1): sdc1delta (deletion, quantitative PCR) PMID:25356590
- sgo2 (shugoshin Sgo2): sgo2delta (deletion, transcript expression level) PMID:26804021

Phenotype: increased subtelomeric heterochromatin RNA level
A cell phenotype in which the amount of RNA derived from subtelomeric heterochromatin regions is higher than normal. Total RNA or a specific RNA, such as the mRNA transcribed from a gene of interest, may be affected.
Identifier: FYPO:0005917
Parent terms: is a increased RNA level during vegetative growth; is a increased transcription
